Gene set: TG(20:1(11Z)/14:1(9Z)/20:4(8Z,11Z,14Z,17Z))
Species: Homo sapiens
Database: Harmonizome dataset HMDB Metabolites of Enzymes
Link: http://www.hmdb.ca/metabolites/HMDB50447
Set type: metabolite
Association: protein-metabolite associations by manual literature curation
Measurement: association by literature curation

Genes (34):
- PNLIPRP2 (pancreatic lipase related protein 2 (gene/pseudogene))
- APOC3 (apolipoprotein C3)
- APOE (apolipoprotein E)
- DGAT1 (diacylglycerol O-acyltransferase 1)
- CPT1B (carnitine palmitoyltransferase 1B)
- LIPG (lipase G, endothelial type)
- MGLL (monoglyceride lipase)
- PNLIPRP1 (pancreatic lipase related protein 1)
- APOA5 (apolipoprotein A5)
- MOGAT2 (monoacylglycerol O-acyltransferase 2)
- MOGAT1 (monoacylglycerol O-acyltransferase 1)
- P4HB (prolyl 4-hydroxylase subunit beta)
- LIPA (lipase A, lysosomal acid type)
- APOA1 (apolipoprotein A1)
- APOB (apolipoprotein B)
- SLC27A1 (solute carrier family 27 member 1)
- LIPC (lipase C, hepatic type)
- MOGAT3 (monoacylglycerol O-acyltransferase 3)
- PNLIP (pancreatic lipase)
- MTTP (microsomal triglyceride transfer protein)
- LIPF (lipase F, gastric type)
- CETP (cholesteryl ester transfer protein)
- APOA4 (apolipoprotein A4)
- PNPLA3 (patatin like domain 3, 1-acylglycerol-3-phosphate O-acyltransferase)
- CPT2 (carnitine palmitoyltransferase 2)
- CES1 (carboxylesterase 1)
- PNPLA4 (patatin like domain 4, phospholipase and triacylglycerol lipase)
- CEL (carboxyl ester lipase)
- PLB1 (phospholipase B1)
- CD36 (CD36 molecule (CD36 blood group))
- DGAT2 (diacylglycerol O-acyltransferase 2)
- LIPE (lipase E, hormone sensitive type)
- LPL (lipoprotein lipase)
- CPT1A (carnitine palmitoyltransferase 1A)
